# voltage-gated ion channel activity involved in regulation of presynaptic membrane potential

Organism: Homo sapiens
Source: SynGO

Annotated genes (17):
- KCNA1 (potassium voltage-gated channel subfamily A member 1): PMID 8126562 (nonneuron, patchclamp, overexpression)
- KCNA2 (potassium voltage-gated channel subfamily A member 2): PMID 12777451 (intacttissue, patchclamp, antagonist)
- KCNA4 (potassium voltage-gated channel subfamily A member 4): PMID 22615428 (intacttissue, patchclamp, knockout)
- KCNC1 (potassium voltage-gated channel subfamily C member 1): PMID 10482766 (nonneuron, patchclamp, overexpression)
- KCNC2 (potassium voltage-gated channel subfamily C member 2): PMID 10482766 (nonneuron, patchclamp, overexpression)
- KCNC4 (potassium voltage-gated channel subfamily C member 4): PMID 12592408 (nonneuron, patchclamp, overexpression)
- KCNH1 (potassium voltage-gated channel subfamily H member 1): PMID 25556795 (intacttissue, nonneuron, patchclamp, optical, knockout, overexpression)
- KCNJ11 (potassium inwardly rectifying channel subfamily J member 11): PMID 18945825 (nonneuron, patchclamp, overexpression)
- KCNJ3 (potassium inwardly rectifying channel subfamily J member 3): PMID 7576657 (nonneuron, patchclamp, overexpression)
- KCNJ6 (potassium inwardly rectifying channel subfamily J member 6): PMID 10956667 (nonneuron, patchclamp, overexpression)
- KCNJ8 (potassium inwardly rectifying channel subfamily J member 8): PMID 18945825 (nonneuron, patchclamp, overexpression)
- KCNMB4 (potassium calcium-activated channel subfamily M regulatory beta subunit 4): PMID 15111404 (nonneuron, patchclamp, overexpression)
- KCNQ5 (potassium voltage-gated channel subfamily Q member 5): PMID 21666672 (intacttissue, patchclamp, antagonist)
- RIMBP2 (RIMS binding protein 2): PMID 29967030 (intacttissue, nonneuron, confocal, patchclamp, ip, y2h, knockout)
- SCN10A (sodium voltage-gated channel alpha subunit 10): PMID 26187311 (nonneuron, patchclamp, overexpression)
- SCN1A (sodium voltage-gated channel alpha subunit 1): PMID 22150645 (nonneuron, patchclamp, overexpression)
- SCN2A (sodium voltage-gated channel alpha subunit 2): PMID 25615535 (nonneuron, patchclamp, overexpression)

GO term: GO:0099508
